Elevated expression in neutrophil (blood cell) (part 1 of 2)
Homo sapiens, Human Protein Atlas

Genes (1034):
- IYD: (immune cell enhanced, 2.0 nTPM)
- CCL3L3: (group enriched, 1.2 nTPM)
- SLC16A5: (group enriched, 35.1 nTPM)
- TSPAN19 (tetraspanin 19): (immune cell enhanced, 1.4 nTPM)
- BOD1L1: (immune cell enhanced, 8.4 nTPM)
- LOC128125814: (group enriched, 21.5 nTPM)
- SLC12A6: (group enriched, 23.5 nTPM)
- CKLF: (immune cell enhanced, 1394.0 nTPM)
- TKT: (group enriched, 376.1 nTPM)
- MINDY1: (group enriched, 93.9 nTPM)
- MCEMP1: (group enriched, 57.5 nTPM)
- DSC2: (group enriched, 8.4 nTPM)
- CLXN: (immune cell enhanced, 1.2 nTPM)
- IFITM1: (group enriched, 2758.0 nTPM)
- NPEPL1: (group enriched, 13.7 nTPM)
- KAZN: (immune cell enriched, 3.5 nTPM)
- CTTN: (immune cell enhanced, 2.1 nTPM)
- RAB11FIP1 (RAB11 family interacting protein 1): (immune cell enhanced, 102.1 nTPM)
- GABARAPL1: (immune cell enhanced, 62.4 nTPM)
- BCL3: (group enriched, 19.8 nTPM)
- DEFA4: (immune cell enriched, 13.2 nTPM)
- ACTN1: (immune cell enhanced, 346.0 nTPM)
- ANKRD60: (immune cell enhanced, 1.1 nTPM)
- ZNF66: (immune cell enhanced, 16.5 nTPM)
- GAB2 (GRB2 associated binding protein 2): (immune cell enhanced, 20.2 nTPM)
- SPEN: (immune cell enhanced, 8.4 nTPM)
- PF4: (immune cell enriched, 2.0 nTPM)
- GCM1: (immune cell enhanced, 1.2 nTPM)
- PGLYRP1: (group enriched, 497.3 nTPM)
- ENSG00000260861: (immune cell enhanced, 129.8 nTPM)
- EXTL3: (immune cell enhanced, 6.6 nTPM)
- ENSG00000265118: (immune cell enhanced, 221.1 nTPM)
- KCNC1: (group enriched, 1.3 nTPM)
- FKBP9: (immune cell enhanced, 4.2 nTPM)
- SH3BP5L: (group enriched, 4.7 nTPM)
- CXCR2 (C-X-C motif chemokine receptor 2): (immune cell enriched, 3297.5 nTPM)
- GPR84: (group enriched, 6.0 nTPM)
- UBALD2 (UBA like domain containing 2): (group enriched, 29.3 nTPM)
- ENSG00000260170: (immune cell enhanced, 6.3 nTPM)
- TGM3: (immune cell enriched, 30.4 nTPM)
- HES2: (group enriched, 1.0 nTPM)
- HYAL1: (immune cell enhanced, 3.3 nTPM)
- FAM86B1 (family with sequence similarity 86 member B1 (gene/pseudogene)): (group enriched, 1.3 nTPM)
- CAMP: (group enriched, 337.5 nTPM)
- H2BC4: (immune cell enriched, 1084.4 nTPM)
- COQ7: (group enriched, 126.8 nTPM)
- OPHN1: (immune cell enhanced, 4.1 nTPM)
- HBD: (group enriched, 2.3 nTPM)
- MTARC1: (group enriched, 46.9 nTPM)
- SYCE3: (immune cell enhanced, 4.4 nTPM)
- RRAGD: (immune cell enhanced, 3.3 nTPM)
- BASP1: (immune cell enriched, 128.9 nTPM)
- GPR162: (immune cell enhanced, 17.5 nTPM)
- WDFY4: (group enriched, 9.8 nTPM)
- SPAG9: (group enriched, 12.3 nTPM)
- MPP1: (immune cell enhanced, 203.0 nTPM)
- SRXN1: (immune cell enriched, 12.3 nTPM)
- NEU1 (neuraminidase 1): (immune cell enhanced, 3.0 nTPM)
- ZNF486: (immune cell enhanced, 9.6 nTPM)
- XKR8: (group enriched, 102.0 nTPM)
- AIF1: (group enriched, 2962.5 nTPM)
- GK: (immune cell enriched, 160.1 nTPM)
- AHCTF1: (immune cell enhanced, 3.0 nTPM)
- HCK (HCK proto-oncogene, Src family tyrosine kinase): (group enriched, 803.1 nTPM)
- NLRP6: (group enriched, 15.5 nTPM)
- LRRC25: (group enriched, 574.9 nTPM)
- TMEM252: (immune cell enriched, 4.1 nTPM)
- LIN7A (lin-7 cell polarity scaffold A): (group enriched, 30.1 nTPM)
- UIMC1: (immune cell enhanced, 65.0 nTPM)
- ST8SIA4: (immune cell enhanced, 91.9 nTPM)
- RFX1: (immune cell enhanced, 3.7 nTPM)
- BCL2A1: (group enriched, 565.4 nTPM)
- MDK (midkine): (immune cell enhanced, 2.1 nTPM)
- AOC2: (immune cell enriched, 1.1 nTPM)
- ZDHHC19: (group enriched, 1.5 nTPM)
- SRGN: (immune cell enhanced, 5737.5 nTPM)
- NLRC4: (group enriched, 24.7 nTPM)
- OSGIN2: (group enriched, 12.1 nTPM)
- TUT7: (immune cell enhanced, 115.2 nTPM)
- MYO1F: (immune cell enhanced, 263.8 nTPM)
- SERPINA1: (group enriched, 2835.2 nTPM)
- CXCR1: (immune cell enriched, 1477.6 nTPM)
- TLR5: (group enriched, 25.4 nTPM)
- LOC127898562: (immune cell enhanced, 5.7 nTPM)
- FAM8A1: (immune cell enhanced, 5.0 nTPM)
- NPC2: (group enriched, 678.2 nTPM)
- METTL22: (immune cell enhanced, 9.7 nTPM)
- PRDM1 (PR/SET domain 1): (group enriched, 12.5 nTPM)
- ST3GAL4: (group enriched, 72.1 nTPM)
- ENSG00000288796: (group enriched, 71.6 nTPM)
- ABHD5: (immune cell enhanced, 42.8 nTPM)
- ATP13A5: (immune cell enriched, 1.0 nTPM)
- IFRD1 (interferon related developmental regulator 1): (group enriched, 112.7 nTPM)
- AMN1: (immune cell enhanced, 52.1 nTPM)
- APPL2: (immune cell enhanced, 21.2 nTPM)
- RICTOR: (immune cell enhanced, 30.8 nTPM)
- DHX34: (immune cell enriched, 11.7 nTPM)
- CSNK1A1L: (immune cell enriched, 7.6 nTPM)
- CLTCL1: (group enriched, 5.2 nTPM)
- RESF1: (immune cell enhanced, 214.7 nTPM)
- OTX1 (orthodenticle homeobox 1): (immune cell enriched, 9.4 nTPM)
- NR6A1: (group enriched, 4.8 nTPM)
- GP1BB: (group enriched, 74.7 nTPM)
- RAB3D: (immune cell enhanced, 169.2 nTPM)
- FAM3B: (immune cell enhanced, 2.8 nTPM)
- PRAM1: (group enriched, 54.2 nTPM)
- PACSIN2: (immune cell enhanced, 96.2 nTPM)
- MCOLN1: (group enriched, 41.4 nTPM)
- DNAJC25-GNG10: (immune cell enriched, 73.4 nTPM)
- H3C10: (group enriched, 51.1 nTPM)
- H2BC9: (immune cell enhanced, 14.4 nTPM)
- IFIT3: (immune cell enhanced, 489.5 nTPM)
- STX3: (group enriched, 60.9 nTPM)
- ABTB1: (immune cell enriched, 825.0 nTPM)
- ARRDC3 (arrestin domain containing 3): (immune cell enhanced, 115.6 nTPM)
- TNFRSF10C: (immune cell enriched, 3204.8 nTPM)
- REM2: (immune cell enhanced, 3.7 nTPM)
- SCARF1: (immune cell enhanced, 3.1 nTPM)
- TNFRSF12A (TNF receptor superfamily member 12A): (group enriched, 103.3 nTPM)
- CCN3: (group enriched, 30.9 nTPM)
- LTBR: (group enriched, 45.2 nTPM)
- LILRA5: (group enriched, 137.5 nTPM)
- ADARB2: (immune cell enriched, 4.7 nTPM)
- ORAI2: (group enriched, 27.7 nTPM)
- PCDHB13 (protocadherin beta 13): (immune cell enhanced, 2.9 nTPM)
- CPQ: (immune cell enhanced, 251.8 nTPM)
- SLPI (secretory leukocyte peptidase inhibitor): (immune cell enriched, 323.6 nTPM)
- EPHB4: (immune cell enhanced, 4.3 nTPM)
- FAM174A: (immune cell enriched, 55.9 nTPM)
- CHI3L1: (immune cell enriched, 472.1 nTPM)
- SULF2: (group enriched, 26.4 nTPM)
- SNX27: (group enriched, 40.5 nTPM)
- PLXNC1: (immune cell enhanced, 16.5 nTPM)
- PLBD1: (group enriched, 445.2 nTPM)
- LY6G6F: (immune cell enriched, 2.6 nTPM)
- ACOX1: (group enriched, 84.5 nTPM)
- ELOVL7: (group enriched, 1.3 nTPM)
- NUDT16: (group enriched, 34.1 nTPM)
- MTMR10: (immune cell enhanced, 13.6 nTPM)
- PTPRE: (immune cell enhanced, 643.1 nTPM)
- RNF24: (immune cell enhanced, 239.1 nTPM)
- PXN: (immune cell enhanced, 170.2 nTPM)
- TNFAIP2: (immune cell enhanced, 49.0 nTPM)
- KIF13A: (immune cell enhanced, 5.9 nTPM)
- GFAP: (immune cell enhanced, 6.1 nTPM)
- CEACAM6: (immune cell enhanced, 1.1 nTPM)
- MCL1: (immune cell enhanced, 106.6 nTPM)
- SLC9D1: (immune cell enhanced, 20.3 nTPM)
- PYGL (glycogen phosphorylase L): (immune cell enhanced, 154.2 nTPM)
- PGD: (group enriched, 334.4 nTPM)
- TBL1X: (immune cell enhanced, 19.1 nTPM)
- SLCO4C1: (immune cell enhanced, 9.8 nTPM)
- ANKUB1: (immune cell enriched, 1.5 nTPM)
- LMTK2: (immune cell enhanced, 1.4 nTPM)
- NADK: (immune cell enhanced, 507.6 nTPM)
- FAM3D: (immune cell enhanced, 3.7 nTPM)
- CCNY: (immune cell enhanced, 26.4 nTPM)
- ERVH48-1 (endogenous retrovirus group 48 member 1, envelope): (immune cell enriched, 7.8 nTPM)
- ADAM8: (group enriched, 139.8 nTPM)
- CSF2RB: (group enriched, 76.3 nTPM)
- KATNIP: (group enriched, 10.0 nTPM)
- RILP: (group enriched, 3.4 nTPM)
- C19orf38: (group enriched, 231.0 nTPM)
- PDZK1IP1: (immune cell enhanced, 6.6 nTPM)
- TNFSF13B: (immune cell enhanced, 509.3 nTPM)
- FANCD2OS: (immune cell enriched, 5.3 nTPM)
- ST20-MTHFS: (immune cell enhanced, 562.2 nTPM)
- FFAR3 (free fatty acid receptor 3): (group enriched, 2.8 nTPM)
- MAP1LC3A: (immune cell enriched, 85.9 nTPM)
- CYB5R4 (cytochrome b5 reductase 4): (immune cell enhanced, 200.2 nTPM)
- PRRG4: (immune cell enriched, 11.9 nTPM)
- DNTTIP1: (immune cell enhanced, 125.6 nTPM)
- EPHB1: (group enriched, 10.1 nTPM)
- MMP25: (group enriched, 20.3 nTPM)
- VNN2: (immune cell enriched, 479.1 nTPM)
- IRS2: (immune cell enhanced, 3.3 nTPM)
- PRR33: (immune cell enriched, 1.4 nTPM)
- CXCL16: (group enriched, 103.3 nTPM)
- GOLM1: (group enriched, 4.3 nTPM)
- SLC45A4: (group enriched, 7.0 nTPM)
- ZNF467: (immune cell enriched, 48.9 nTPM)
- C3orf62: (immune cell enriched, 40.1 nTPM)
- GNG11: (group enriched, 9.8 nTPM)
- FNIP1: (immune cell enhanced, 16.5 nTPM)
- ECE1: (immune cell enhanced, 29.8 nTPM)
- FRY: (group enriched, 8.4 nTPM)
- LCN2: (group enriched, 11.9 nTPM)
- SBF2: (immune cell enhanced, 3.6 nTPM)
- ITGB3: (group enriched, 3.0 nTPM)
- TMEM91 (transmembrane protein 91): (immune cell enhanced, 194.5 nTPM)
- CEBPB: (immune cell enhanced, 16.8 nTPM)
- SULT1A2: (group enriched, 15.4 nTPM)
- STON1: (group enriched, 1.0 nTPM)
- F2RL1: (immune cell enhanced, 42.2 nTPM)
- CDH17: (immune cell enriched, 14.8 nTPM)
- DGKG: (group enriched, 2.6 nTPM)
- IL1RN: (group enriched, 257.2 nTPM)
- SLC22A1: (immune cell enriched, 3.5 nTPM)
- FCGR1A: (group enriched, 98.7 nTPM)
- TOPORS: (immune cell enhanced, 67.8 nTPM)
- FABP2: (group enriched, 4.2 nTPM)
- IGSF6: (immune cell enhanced, 1230.0 nTPM)
- RSPH3: (immune cell enhanced, 10.5 nTPM)
- MPZL1: (immune cell enriched, 184.9 nTPM)
- SIPA1L2: (immune cell enhanced, 1.4 nTPM)
- ENSG00000287856: (immune cell enhanced, 44.1 nTPM)
- CEACAM3 (CEA cell adhesion molecule 3): (immune cell enriched, 290.5 nTPM)
- PYCARD: (group enriched, 1647.4 nTPM)
- PTP4A3: (immune cell enhanced, 55.4 nTPM)
- CLEC4A: (group enriched, 300.4 nTPM)
- NIBAN1 (niban apoptosis regulator 1): (immune cell enhanced, 72.3 nTPM)
- YPEL3: (group enriched, 47.6 nTPM)
- ANKRD34B: (immune cell enriched, 3.8 nTPM)
- KIF27: (immune cell enriched, 16.2 nTPM)
- ALOX5AP: (group enriched, 4992.0 nTPM)
- TGFA: (group enriched, 24.0 nTPM)
- PADI4: (group enriched, 183.5 nTPM)
- INTU: (immune cell enhanced, 1.3 nTPM)
- ALDH1A2: (immune cell enriched, 32.8 nTPM)
- REPS2: (group enriched, 14.3 nTPM)
- PRDM5 (PR/SET domain 5): (group enriched, 5.4 nTPM)
- RALB: (immune cell enhanced, 380.1 nTPM)
- CDH9 (cadherin 9): (immune cell enhanced, 5.0 nTPM)
- DNAAF11: (immune cell enhanced, 2.5 nTPM)
- PEAK3: (immune cell enhanced, 40.4 nTPM)
- ALOX12: (immune cell enhanced, 4.5 nTPM)
- GDF15: (immune cell enhanced, 2.5 nTPM)
- ZYX: (immune cell enhanced, 163.9 nTPM)
- NFAM1 (NFAT activating protein with ITAM motif 1): (immune cell enhanced, 90.6 nTPM)
- CEACAM1: (group enriched, 26.9 nTPM)
- RIPOR2: (immune cell enhanced, 955.9 nTPM)
- FGD4: (group enriched, 5.2 nTPM)
- LYN: (immune cell enhanced, 64.6 nTPM)
- SPG21: (immune cell enhanced, 182.0 nTPM)
- CD55: (immune cell enhanced, 653.3 nTPM)
- CSF2RA: (immune cell enhanced, 319.8 nTPM)
- H3-7: (immune cell enriched, 9.8 nTPM)
- ABCA1: (group enriched, 10.7 nTPM)
- DYSF: (immune cell enriched, 51.7 nTPM)
- KCTD19: (group enriched, 2.7 nTPM)
- NHSL2: (immune cell enhanced, 15.7 nTPM)
- TMEM40: (immune cell enhanced, 6.0 nTPM)
- ADGRE2 (adhesion G protein-coupled receptor E2): (group enriched, 55.8 nTPM)
- DHRS12: (immune cell enhanced, 106.2 nTPM)
- TBKBP1: (immune cell enhanced, 2.4 nTPM)
- SEC14L1: (immune cell enriched, 356.6 nTPM)
- CREB5: (immune cell enriched, 199.9 nTPM)
- IGHV4-34: (immune cell enhanced, 1.1 nTPM)
- ROPN1L: (group enriched, 105.7 nTPM)
- PFAS: (immune cell enhanced, 49.3 nTPM)
- MKLN1: (immune cell enriched, 9.5 nTPM)
- LETM2: (immune cell enriched, 21.7 nTPM)
- MALL (mal, T cell differentiation protein like): (group enriched, 2.4 nTPM)
- DDX60L: (immune cell enhanced, 33.0 nTPM)
- NCF4: (group enriched, 1240.1 nTPM)
- S100A11: (immune cell enhanced, 17941.3 nTPM)
- ADM: (immune cell enriched, 243.4 nTPM)
- RUBCNL: (group enriched, 124.6 nTPM)
- PLIN5: (immune cell enriched, 13.8 nTPM)
- LPP: (immune cell enhanced, 18.8 nTPM)
- TUBB1: (group enriched, 26.0 nTPM)
- BAZ2B: (group enriched, 197.0 nTPM)
- CLDN5: (group enriched, 5.9 nTPM)
- ENSG00000269711: (immune cell enhanced, 82.3 nTPM)
- KCNE3: (group enriched, 53.4 nTPM)
- FCGR3B: (immune cell enriched, 6077.6 nTPM)
- ORM1: (immune cell enriched, 201.8 nTPM)
- R3HDM4: (immune cell enriched, 589.0 nTPM)
- SLC11A1: (group enriched, 4.4 nTPM)
- PHOSPHO1: (group enriched, 428.7 nTPM)
- LRP10: (immune cell enhanced, 59.2 nTPM)
- SGK1: (group enriched, 91.8 nTPM)
- MAN2A2: (immune cell enhanced, 8.0 nTPM)
- USP15: (immune cell enhanced, 300.7 nTPM)
- INKA2: (immune cell enriched, 25.5 nTPM)
- PHF12: (immune cell enhanced, 40.4 nTPM)
- ACAP2: (immune cell enhanced, 227.1 nTPM)
- AKAP19: (group enriched, 7.3 nTPM)
- BBC3: (group enriched, 3.4 nTPM)
- UBXN2B: (immune cell enhanced, 42.9 nTPM)
- SLC31A2: (group enriched, 357.2 nTPM)
- VMP1: (immune cell enriched, 3016.5 nTPM)
- H1-6: (immune cell enriched, 1.3 nTPM)
- TFEB: (group enriched, 47.5 nTPM)
- HBA1 (hemoglobin subunit alpha 1): (immune cell enhanced, 143.5 nTPM)
- ZNF516 (zinc finger protein 516): (immune cell enhanced, 10.3 nTPM)
- SLC2A3: (group enriched, 225.3 nTPM)
- LAMTOR4: (immune cell enhanced, 3379.3 nTPM)
- CA4 (carbonic anhydrase 4): (immune cell enriched, 100.0 nTPM)
- IL6R: (immune cell enhanced, 89.4 nTPM)
- CD300LD (CD300 molecule like family member d): (immune cell enriched, 5.1 nTPM)
- PPM1F: (immune cell enhanced, 28.7 nTPM)
- F5: (group enriched, 7.0 nTPM)
- HRH2: (immune cell enhanced, 141.7 nTPM)
- MADCAM1: (immune cell enriched, 7.0 nTPM)
- PITPNM3: (immune cell enriched, 2.2 nTPM)
- OGFRL1: (immune cell enhanced, 11.1 nTPM)
- ENSG00000269590: (immune cell enhanced, 2.5 nTPM)
- DUSP13B (dual specificity phosphatase 13B): (immune cell enriched, 1.4 nTPM)
- PPIF: (immune cell enhanced, 75.3 nTPM)
- TMEM45B: (group enriched, 11.8 nTPM)
- DOK3 (docking protein 3): (immune cell enhanced, 134.3 nTPM)
- SDC2: (immune cell enriched, 13.7 nTPM)
- MAPK3: (group enriched, 21.6 nTPM)
- B9D2: (immune cell enhanced, 128.0 nTPM)
- GRTP1: (immune cell enhanced, 2.1 nTPM)
- NFKB2: (immune cell enhanced, 2.9 nTPM)
- S100A9: (group enriched, 33874.3 nTPM)
- ENSG00000282988: (group enriched, 30.6 nTPM)
- RELB: (immune cell enhanced, 15.6 nTPM)
- SMPDL3B: (group enriched, 1.7 nTPM)
- TSEN34: (group enriched, 4.9 nTPM)
- TIGD3: (group enriched, 17.5 nTPM)
- FPR1: (immune cell enriched, 4198.3 nTPM)
- UBN1: (immune cell enriched, 14.2 nTPM)
- PINK1: (immune cell enhanced, 8.2 nTPM)
- CYP4F3: (immune cell enriched, 84.2 nTPM)
- TBC1D3L: (immune cell enhanced, 1.0 nTPM)
- LRRTM4: (immune cell enhanced, 1.6 nTPM)
- ENSG00000288053: (immune cell enhanced, 1.0 nTPM)
- RELL1: (immune cell enhanced, 58.9 nTPM)
- H2AC19: (immune cell enriched, 1926.5 nTPM)
- BTNL8 (butyrophilin like 8): (immune cell enriched, 234.3 nTPM)
- APBB1IP: (immune cell enhanced, 183.4 nTPM)
- LTF: (group enriched, 5.4 nTPM)
- ZDHHC18: (immune cell enriched, 49.1 nTPM)
- BST1: (immune cell enhanced, 294.2 nTPM)
- CFAP58: (immune cell enriched, 2.1 nTPM)
- MGRN1: (immune cell enhanced, 16.3 nTPM)
- CEBPD: (immune cell enhanced, 55.1 nTPM)
- CMTM2: (immune cell enriched, 1.1 nTPM)
- MISP3: (immune cell enhanced, 1.0 nTPM)
- EGLN1: (immune cell enriched, 29.2 nTPM)
- POLM: (immune cell enhanced, 63.8 nTPM)
- OSM: (group enriched, 35.0 nTPM)
- THBD: (immune cell enhanced, 24.6 nTPM)
- GPR27: (group enriched, 7.3 nTPM)
- RASSF3: (immune cell enriched, 124.5 nTPM)
- C1RL: (immune cell enhanced, 5.4 nTPM)
- ARG1: (immune cell enriched, 45.0 nTPM)
- TRPM6: (group enriched, 7.5 nTPM)
- QPCT: (immune cell enriched, 1536.9 nTPM)
- PTEN: (immune cell enhanced, 63.1 nTPM)
- CWC25: (immune cell enhanced, 28.2 nTPM)
- PVR (PVR cell adhesion molecule): (group enriched, 1.4 nTPM)
- GJD4: (immune cell enhanced, 1.5 nTPM)
- QTGAL: (immune cell enriched, 6.2 nTPM)
- VIL1: (immune cell enhanced, 1.3 nTPM)
- ADAM19: (group enriched, 70.8 nTPM)
- ENSG00000284956: (immune cell enriched, 223.8 nTPM)
- ARHGEF40: (immune cell enhanced, 6.2 nTPM)
- TMEM140: (group enriched, 430.5 nTPM)
- CALML4 (calmodulin like 4): (group enriched, 18.1 nTPM)
- LRRC4: (immune cell enriched, 13.1 nTPM)
- MIDN: (immune cell enriched, 11.7 nTPM)
- USP10: (immune cell enriched, 747.5 nTPM)
- SH3GLB1: (immune cell enhanced, 302.7 nTPM)
- PVALB: (immune cell enriched, 4.6 nTPM)
- PIP4P2: (immune cell enriched, 77.2 nTPM)
- PIM3: (immune cell enhanced, 20.8 nTPM)
- CDK11A: (immune cell enhanced, 85.8 nTPM)
- GRAMD1C: (group enriched, 2.1 nTPM)
- P2RY13: (immune cell enhanced, 583.2 nTPM)
- PHC2: (immune cell enriched, 93.7 nTPM)
- TRIM25: (immune cell enhanced, 8.7 nTPM)
- OR11G2: (immune cell enriched, 2.2 nTPM)
- CAVIN2: (group enriched, 24.3 nTPM)
- POLGARF: (immune cell enriched, 3.1 nTPM)
- RIPOR1: (group enriched, 6.6 nTPM)
- TDP2: (group enriched, 229.6 nTPM)
- GP9: (group enriched, 14.0 nTPM)
- DMXL2: (group enriched, 2.2 nTPM)
- GPR141: (group enriched, 10.8 nTPM)
- DGAT2: (group enriched, 350.5 nTPM)
- RBP7: (immune cell enhanced, 347.3 nTPM)
- KREMEN1: (group enriched, 4.5 nTPM)
- HCAR3: (group enriched, 177.8 nTPM)
- UBR2: (immune cell enhanced, 36.7 nTPM)
- MIPOL1: (immune cell enhanced, 1.5 nTPM)
- TMOD2: (immune cell enhanced, 13.1 nTPM)
- FAM53C: (immune cell enriched, 29.5 nTPM)
- CFAP161: (immune cell enhanced, 1.1 nTPM)
- CAMKK2: (group enriched, 39.4 nTPM)
- H4C1 (H4 clustered histone 1): (group enriched, 10.5 nTPM)
- STARD10: (immune cell enhanced, 21.3 nTPM)
- OAZ2: (immune cell enhanced, 420.3 nTPM)
- UTS2R: (immune cell enhanced, 2.0 nTPM)
- VDR: (group enriched, 6.6 nTPM)
- EIF4E3 (eukaryotic translation initiation factor 4E family member 3): (immune cell enhanced, 14.7 nTPM)
- DRC1: (immune cell enriched, 8.9 nTPM)
- SDR42E2: (immune cell enriched, 5.3 nTPM)
- GLI1: (immune cell enhanced, 1.9 nTPM)
- TFE3: (immune cell enhanced, 12.6 nTPM)
- ACSL1: (immune cell enriched, 456.1 nTPM)
- CIMAP1B: (group enriched, 66.4 nTPM)
- MICAL2: (immune cell enhanced, 11.9 nTPM)
- TBXAS1: (group enriched, 258.5 nTPM)
- ZNF658: (immune cell enriched, 28.1 nTPM)
- EFHD2: (immune cell enhanced, 133.8 nTPM)
- JUNB: (immune cell enhanced, 681.7 nTPM)
- LINGO3: (group enriched, 1.5 nTPM)
- CHST15: (immune cell enhanced, 69.2 nTPM)
- PHF24: (immune cell enriched, 2.0 nTPM)
- MPZL3: (group enriched, 87.8 nTPM)
- PADI2: (group enriched, 100.9 nTPM)
- ANTXRL: (immune cell enhanced, 1.1 nTPM)
- KCNJ2: (immune cell enriched, 30.7 nTPM)
- SECTM1: (immune cell enhanced, 155.2 nTPM)
- SLC19A1: (immune cell enriched, 103.3 nTPM)
- APAF1: (immune cell enhanced, 71.4 nTPM)
- LIMK2: (group enriched, 97.2 nTPM)
- PGAP6: (immune cell enhanced, 36.1 nTPM)
- MPL: (immune cell enhanced, 1.4 nTPM)
- SYTL4: (immune cell enhanced, 1.6 nTPM)
- PHLPP1 (PH domain and leucine rich repeat protein phosphatase 1): (group enriched, 4.0 nTPM)
- IQCN: (immune cell enhanced, 1.6 nTPM)
- CLEC4D: (group enriched, 99.4 nTPM)
- ZNF746: (immune cell enhanced, 7.0 nTPM)
- TCP11L2: (immune cell enhanced, 67.3 nTPM)
- IRAK3: (group enriched, 12.9 nTPM)
- CDK14: (group enriched, 4.8 nTPM)
- TMCC1: (immune cell enriched, 11.2 nTPM)
- CD82: (immune cell enhanced, 537.1 nTPM)
- COL18A1: (immune cell enhanced, 3.2 nTPM)
- H4C8: (group enriched, 12.2 nTPM)
- IGF2R: (immune cell enhanced, 4.4 nTPM)
- LAMP2: (immune cell enhanced, 564.0 nTPM)
- NSUN7: (immune cell enriched, 2.7 nTPM)
- RAB43: (immune cell enhanced, 11.2 nTPM)
- SIRPA (signal regulatory protein alpha): (group enriched, 50.9 nTPM)
- TMEM88: (immune cell enhanced, 1.3 nTPM)
- PF4V1: (group enriched, 9.2 nTPM)
- FCHO2: (immune cell enhanced, 20.7 nTPM)
- RSPH14: (immune cell enriched, 7.8 nTPM)
- FOXO3: (immune cell enhanced, 15.7 nTPM)
- C4BPA: (immune cell enriched, 29.6 nTPM)
- RNF13: (immune cell enhanced, 464.3 nTPM)
- IFNGR2: (immune cell enhanced, 671.0 nTPM)
- TRIM6: (immune cell enhanced, 1.2 nTPM)
- DRC12: (immune cell enriched, 24.3 nTPM)
- ATG16L2 (autophagy related 16 like 2): (immune cell enhanced, 59.8 nTPM)
- CRISP3 (cysteine rich secretory protein 3): (group enriched, 2.6 nTPM)
- LRRK2: (immune cell enriched, 58.3 nTPM)
- VSIR: (immune cell enhanced, 1008.0 nTPM)
- CNTNAP3B: (immune cell enriched, 3.5 nTPM)
- NFE2: (group enriched, 813.5 nTPM)
- ASPRV1: (immune cell enriched, 10.8 nTPM)
- BPI: (group enriched, 7.1 nTPM)
- SMCHD1: (immune cell enriched, 44.2 nTPM)
- CYP27A1: (group enriched, 126.9 nTPM)
- TLR2: (group enriched, 460.9 nTPM)
- PFKFB3: (immune cell enhanced, 26.5 nTPM)
- SLC40A1: (immune cell enhanced, 327.7 nTPM)
- GPX3: (immune cell enriched, 20.8 nTPM)
- DOCK5: (immune cell enhanced, 30.7 nTPM)
- ARHGAP25: (immune cell enhanced, 659.6 nTPM)
- CIRSR: (immune cell enhanced, 188.0 nTPM)
- GAA: (group enriched, 27.1 nTPM)
- ARMH2: (immune cell enhanced, 2.5 nTPM)
- SCGB1C1: (group enriched, 1.3 nTPM)
- DPEP2: (group enriched, 361.3 nTPM)
- HHEX: (group enriched, 31.6 nTPM)
- ALPK1: (immune cell enhanced, 18.8 nTPM)
- DUSP1: (immune cell enriched, 7452.7 nTPM)
- CXCL8: (immune cell enriched, 439.6 nTPM)
- MSL1: (immune cell enriched, 8.7 nTPM)
- TLR1: (immune cell enhanced, 128.9 nTPM)
- NECAB2: (immune cell enriched, 55.8 nTPM)
- MBOAT7 (membrane bound acylglycerophosphatidylinositol O-acyltransferase MBOAT7): (group enriched, 239.0 nTPM)
- NDST1: (group enriched, 5.4 nTPM)
- ERV3-1: (immune cell enhanced, 7.0 nTPM)
- AQP9: (immune cell enriched, 1165.9 nTPM)
- NOTCH1: (immune cell enhanced, 2.3 nTPM)
- MCTP1: (group enriched, 40.7 nTPM)
- SIGLEC14: (group enriched, 80.0 nTPM)
- PAPLN: (group enriched, 2.5 nTPM)
- TNRC6B: (immune cell enhanced, 488.8 nTPM)
- KIF1B: (immune cell enhanced, 8.0 nTPM)
- CFAP92: (immune cell enriched, 34.1 nTPM)
- TLR4: (immune cell enhanced, 86.8 nTPM)
- HSD17B11: (immune cell enhanced, 772.2 nTPM)
- OR52K2: (immune cell enhanced, 3.3 nTPM)
- PKN2: (immune cell enriched, 80.7 nTPM)
- ANKRD22: (immune cell enhanced, 6.4 nTPM)
- SREBF1: (immune cell enhanced, 1.3 nTPM)
- NQO2: (immune cell enhanced, 241.4 nTPM)
- LY96: (immune cell enriched, 632.0 nTPM)
- PROK2: (immune cell enriched, 416.1 nTPM)
- DYNLT4 (dynein light chain Tctex-type 4): (immune cell enriched, 8.0 nTPM)
- SIRPB2: (group enriched, 69.6 nTPM)
- CLEC2B (C-type lectin domain family 2 member B): (immune cell enhanced, 222.5 nTPM)
- CEP63 (centrosomal protein 63): (immune cell enhanced, 123.0 nTPM)
- OR7C1: (immune cell enhanced, 3.2 nTPM)
- MAP2K4: (immune cell enhanced, 10.5 nTPM)
- UPB1: (group enriched, 1.9 nTPM)
- PPT1: (group enriched, 685.3 nTPM)
- MAK: (immune cell enriched, 6.3 nTPM)
- PTPRJ: (immune cell enhanced, 9.5 nTPM)
- EFHD1: (immune cell enhanced, 2.2 nTPM)
- MMP9: (immune cell enriched, 272.9 nTPM)
- CRISPLD2: (immune cell enriched, 87.5 nTPM)
- OCLN (occludin): (immune cell enhanced, 2.6 nTPM)
- STK11: (immune cell enhanced, 9.9 nTPM)
- F11R: (group enriched, 114.1 nTPM)
- HSPA6: (immune cell enriched, 319.0 nTPM)
- HDAC7: (immune cell enriched, 6.5 nTPM)
- OPRL1: (group enriched, 4.9 nTPM)
- OSCAR: (group enriched, 38.8 nTPM)
- PRDM9: (immune cell enhanced, 1.1 nTPM)
- NHS: (immune cell enhanced, 1.3 nTPM)
- TMCC3: (immune cell enhanced, 70.1 nTPM)
- WLS: (group enriched, 62.1 nTPM)
- GALNT14: (immune cell enriched, 8.5 nTPM)
- LGALS9C: (group enriched, 1.9 nTPM)
- NOD2: (group enriched, 10.0 nTPM)
- NRBF2: (immune cell enriched, 690.1 nTPM)
- PANX2: (immune cell enhanced, 2.0 nTPM)
- SIGLEC5: (group enriched, 284.6 nTPM)
- FKBP8: (group enriched, 78.5 nTPM)
- HDAC4: (group enriched, 47.0 nTPM)
- SNX10: (immune cell enhanced, 181.1 nTPM)
- CEACAM4: (immune cell enhanced, 241.0 nTPM)
- DUSP14: (immune cell enhanced, 1.6 nTPM)
